# BI-9564

Organism: Homo sapiens
Source: Probes & Drugs

Targets (10):
- CECR2 (CECR2 histone acetyl-lysine reader): biochemical pActivity 6.9; cellular pActivity 6.9
- ACVR2B (activin A receptor type 2B): biochemical pActivity 5.12
- CREBBP (CREB binding lysine acetyltransferase): biochemical pActivity 5.57
- CYP2D6 (cytochrome P450 family 2 subfamily D member 6 (gene/pseudogene)): biochemical pActivity 4.31
- BRD7 (bromodomain containing 7): inhibitor; biochemical pActivity 6.62; cellular pActivity 6.62
- TAF1 (TATA-box binding protein associated factor 1): biochemical pActivity 5.42
- ACVR1 (activin A receptor type 1): biochemical pActivity 5.29
- TGFBR1 (transforming growth factor beta receptor 1): biochemical pActivity 5.29
- BRD8 (bromodomain containing 8): biochemical pActivity 6.01
- BRD9 (bromodomain containing 9): inhibitor; biochemical pActivity 7.85; cellular pActivity 7.85
